TDRD10 (Homo sapiens): relations recorded in MSigDB transcription factor motif sets

TDRD10 has its expression controlled by HNF1A; LEF1.